O-acetyltransferase activity
Arabidopsis thaliana, Gene Ontology annotations

Catalysis of the transfer of an acetyl group to an oxygen atom on the acceptor molecule.

Identifier: GO:0016413
Parent terms: is a acetyltransferase activity
Child terms with annotated genes: alcohol O-acetyltransferase activity (1); L-serine O-acetyltransferase activity (5); acetyl CoA:(Z)-3-hexen-1-ol acetyltransferase activity (1); xylan O-acetyltransferase activity (8)
Aspect: molecular function
Evidence codes: IBA biological aspect of ancestor; IDA direct assay; IEA electronic annotation; IMP mutant phenotype

Genes annotated directly (8):
- TBL26 (TRICHOME BIREFRINGENCE-LIKE 26): enables, IDA PMID:30102392; IEA; IBA
- TBL16 (TRICHOME BIREFRINGENCE-LIKE 16): enables, IBA
- AT3G61020 (miscRNA): enables, IEA
- TBL25 (TRICHOME BIREFRINGENCE-LIKE 25): enables, IDA PMID:30102392; IEA; IBA
- TBL37 (TRICHOME BIREFRINGENCE-LIKE 37): enables, IMP PMID:32732351; IEA; IBA
- TBL24 (TRICHOME BIREFRINGENCE-LIKE 24): enables, IDA PMID:30102392; IEA; IBA
- ESK1 (trichome birefringence-like protein (DUF828)): enables, IDA PMID:25141999; IEA; IBA
- TBL23 (TRICHOME BIREFRINGENCE-LIKE 23): enables, IDA PMID:30102392; IEA; IBA

Genes annotated directly: enables, IEA; IBA (37):
AT2G31110, AT5G06700, PMR5, TBL1, TBL10, TBL11, TBL12, TBL13, TBL18, TBL19, TBL2, TBL20, TBL21, TBL22, TBL27, TBL28, TBL3, TBL30, TBL31, TBL32, TBL33, TBL34, TBL35, TBL36, TBL38,
TBL39, TBL4, TBL41, TBL42, TBL43, TBL45, TBL5, TBL6, TBL7, TBL8, TBL9, YLS7

Further genes annotated to more specific terms (7):
SERAT2;2, CHAT, AT3G03210, SERAT1;1, SERAT2;1, ATSERAT3;1, SERAT3;2
